muscle cell of abdominal 3 lateral transverse muscle 2
Drosophila melanogaster, FlyBase phenotype annotations (phenotypic class, or the anatomical structure affected)

Any muscle cell (FBbt:00005074) that is part of some abdominal 3 lateral transverse muscle 2 (FBbt:00058580).

Identifier: FBbt:00000767
Synonyms: A3 LT2 cell
Parent terms: is a muscle cell of A1-7 lateral transverse muscle 2; is a abdominal 3 lateral transverse muscle cell; part of abdominal 3 lateral transverse muscle 2

Genes whose perturbation gives this phenotype (4):
- insc (inscuteable): insc<P8> PMID:7615665
- Dr (Drop): Dr<Δ68> PMID:9486795
- drl (derailed): drl<R343> PMID:8787750; drl<R300> PMID:8787750
- ap (apterous): ap<P44> PMID:1524829; ap<hs.PB> PMID:1524829
